citrate synthase activity
Xenopus laevis, Gene Ontology annotations

Catalysis of the reaction: acetyl-CoA + H2O + oxaloacetate = citrate + CoA.

Identifier: GO:0036440
Synonyms: citrate (Re)-synthase activity; citrate (Si)-synthase activity
Parent terms: is a acyltransferase activity, acyl groups converted into alkyl on transfer
Aspect: molecular function
Evidence codes: IEA electronic annotation; ISS sequence or structural similarity

Genes annotated directly (2):
- cs.L (citrate synthase L homeolog): enables, IEA; ISS
- cs.S (citrate synthase S homeolog): enables, IEA
